Gene set: Deslanoside
Species: Homo sapiens
Database: Enrichr library MAGMA Drugs and Diseases
Set type: genes mapped to variants associated with a trait
Resource: https://github.com/nybell/drugsets/tree/main/DATA/GENESETS

Genes (9):
- AR (androgen receptor)
- ATP1A1 (ATPase Na+/K+ transporting subunit alpha 1)
- ATP1A2 (ATPase Na+/K+ transporting subunit alpha 2)
- ATP1A3 (ATPase Na+/K+ transporting subunit alpha 3)
- ATP1A4 (ATPase Na+/K+ transporting subunit alpha 4)
- ATP1B1 (ATPase Na+/K+ transporting subunit beta 1)
- ATP1B2 (ATPase Na+/K+ transporting subunit beta 2)
- ATP1B3 (ATPase Na+/K+ transporting subunit beta 3)
- FXYD2 (FXYD domain containing ion transport regulator 2)
